# RNA polymerase II transcription regulatory region sequence-specific DNA binding

Organism: Gallus gallus
Source: Gene Ontology annotations
Aspect: molecular function
Further genes annotated only to more specific terms: 556
Evidence codes: IBA biological aspect of ancestor; IEA electronic annotation; ISA sequence alignment

Binding to a specific sequence of DNA that is part of a regulatory region that controls the transcription of a gene or cistron by RNA polymerase II.

Genes annotated directly (4):
- PURG (purine rich element binding protein G): enables, IEA; IBA
- EGR1 (early growth response 1): enables, ISA PMID:9501495
- PURA (purine rich element binding protein A): enables, IEA; IBA
- LOC107049543 (transcriptional activator protein Pur-beta-like): enables, IEA; IBA

Genes annotated directly: enables, IEA (111):
HOXD4, PRDM1, ASCL4, NFIL3, HINFP, HSF2, ATF6B, RFX2, TBX20, FOSL2, FOXK1, DACH1, IRF1, MEF2D, SMAD5, ZIC1, MNT, MACROH2A2, SP3, NR3C1, ESRRG, ZIC4, RUNX3, MEF2C, MYOG,
POU4F2, NKX2-4, GLI2, RBPJL, GLIS3, STAT6, BHLHA15, E4F1, ZBTB5, GATA4, MYOD1, A0A8V0YCN1, DLX2, MLXIP, ZIC5, DMRT2, ETV3, KLF12, POU3F4, RARA, GATA3, RFX5, ADNP, A0A8V0XX09, MEF2A,
NR1I3, RREB1, ETV7, GLIS2, HOXD10, PRDM2, GLIS1, RUNX1, CREB3L3, VSX2, TBX22, PLAG1, SATB1, STAT1, A0A8V1ADS8, RXRA, E2F7, EOMES, BCL6, A0A8V0XN14, ETV5, ASCL2, GLI3, TBX5, TFCP2L1,
ELF5, IRF8, KAT2B, SREBF1, ZIC3, HOXD9, HHEX, HOXB1, IKZF5, NEUROD2, HESX1, HOXC10, ETS2, RFX6, NKX2-1, AR, ETV6, MEF2B, NR1D1, ATF2, CEBPB, ACTN4, ZIC2, PKNOX2, MTF2,
DEAF1, HOXD3, OTP, IKZF3, NHLH2, LOC107050199, BCOR, NFKB1, ZBED4, GLI1, NR5A1

Genes annotated directly: enables, IBA (72):
A0A8V0XWH3, A0A8V0XXN0, A0A8V0YA73, A0A8V0YNT0, A0A8V0ZAS3, A0A8V0ZJ27, A0A8V0ZUX2, ARX, ASCL1, ATF4, BARHL1, BARHL2, BARX1, BBX, CDC5L, CDX1, CDX2, CDX4A, CHOX-7, CTCF, CUX1, DMBX1, GBX1, HAND1, HMX1,
HMX2, HMX3, HOXC8, ISX, LHX1, LHX2, LHX3, LHX4, LHX5, LHX6, LHX8, LHX9, LMX1B, LOC101749138, LOC101750514, LOC107052489, LOC112532818, LOC121108665, MAZ, MIXL1, MSC, MSX2, NFXL1, NPAS3, NPAS4,
OSR1, OSR2, P30373, PRDM5, PTF1A, RB1, RBL1, RBL2, SCX, SIM1, SOHO1, STOX2, TCF15, TCF24, TWIST1, XBP1, ZBTB32, ZBTB39, ZFX, ZKSCAN7, ZNF438, ZNFY1

Genes annotated directly: enables, IBA; IEA (21):
A0A8V0X735 AEBP1 ALX1 CREBRF CUX2 FERD3L FOXM1 GBX2 HAND2 HIF1A HOXD8 LMX1A MSX1 NFX1 PHOX2B PRDM14 STOX1 TFAP2C TFAP2D USF3 VEZF1

Genes annotated directly: contributes to, IEA (9):
E2F2, E2F3, E2F6, HOXB9, MAX, MXD3, MXI1, RFXANK, RFXAP

Identifier: GO:0000977
Parent terms: is a transcription cis-regulatory region binding
Child terms with annotated genes: RNA polymerase II cis-regulatory region sequence-specific DNA binding (673); RNA polymerase II core promoter sequence-specific DNA binding (13); RNA polymerase II intronic transcription regulatory region sequence-specific DNA binding (6)
